Set: ligandfree
Species: Homo sapiens
Database: Harmonizome dataset GeneRIF Biological Term Annotations
Set type: biological term
Association: gene-biological term associations from literature-supported statements describing functions of genes
Measurement: association by literature curation

Genes (10):
- BCL2L2 (BCL2 like 2)
- CREBBP (CREB binding lysine acetyltransferase)
- CYP19A1 (cytochrome P450 family 19 subfamily A member 1)
- DCPS (decapping enzyme, scavenger)
- GNAQ (G protein subunit alpha q)
- LGALS3 (galectin 3)
- NT5C2 (5'-nucleotidase, cytosolic II)
- PPARG (peroxisome proliferator activated receptor gamma)
- PTH1R (parathyroid hormone 1 receptor)
- TBXA2R (thromboxane A2 receptor)
